Gene set: combined immunodeficiency
Species: Homo sapiens
Database: Harmonizome dataset HPO Gene-Disease Associations
Description: A primary immunodeficiency disease that involves multiple components of the immune system, including both humoral immunity and cell-mediated immunity. (Human Disease Ontology, DOID_628)
Link: http://compbio.charite.de/hpoweb/showterm?id=HP:0005387
Set type: phenotype
Association: gene-phenotype associations by mapping disease genes to disease phenotypes
Measurement: association by data aggregation

Genes (13):
DCLRE1C RAG2 RMRP ZAP70 CHD7 AK2 IL2RG LIG4 ADA ACP5 IL7R RAG1 BUB1B
